Organism: Homo sapiens
Source: Harmonizome dataset GeneRIF Biological Term Annotations
Set type: biological term
Association: gene-biological term associations from literature-supported statements describing functions of genes
Measurement: association by literature curation

Genes (89):
- PLA2G2E (phospholipase A2 group IIE)
- RHOA (ras homolog family member A)
- FADS2 (fatty acid desaturase 2)
- HTR2A (5-hydroxytryptamine receptor 2A)
- STAT5A (signal transducer and activator of transcription 5A)
- TRPM8 (transient receptor potential cation channel subfamily M member 8)
- ANXA7 (annexin A7)
- TBXA2R (thromboxane A2 receptor)
- GP6 (glycoprotein VI platelet)
- PRKCD (protein kinase C delta)
- SLC6A4 (solute carrier family 6 member 4)
- KCNH2 (potassium voltage-gated channel subfamily H member 2)
- EPHA2 (EPH receptor A2)
- PRKCE (protein kinase C epsilon)
- ALOX5 (arachidonate 5-lipoxygenase)
- BAD (BCL2 associated agonist of cell death)
- KCNN4 (potassium calcium-activated channel subfamily N member 4)
- NCF2 (neutrophil cytosolic factor 2)
- ALOX15 (arachidonate 15-lipoxygenase)
- NOTCH4 (notch receptor 4)
- CHRM3 (cholinergic receptor muscarinic 3)
- PIP5K1C (phosphatidylinositol-4-phosphate 5-kinase type 1 gamma)
- FAS (Fas cell surface death receptor)
- PPARA (peroxisome proliferator activated receptor alpha)
- CD40LG (CD40 ligand)
- PTGS1 (prostaglandin-endoperoxide synthase 1)
- PLAAT3 (phospholipase A and acyltransferase 3)
- PRKD1 (protein kinase D1)
- EGFR (epidermal growth factor receptor)
- S100A8 (S100 calcium binding protein A8)
- PLA2G4A (phospholipase A2 group IVA)
- PPARD (peroxisome proliferator activated receptor delta)
- PTGES (prostaglandin E synthase)
- MAPK14 (mitogen-activated protein kinase 14)
- PPP5C (protein phosphatase 5 catalytic subunit)
- KCNA4 (potassium voltage-gated channel subfamily A member 4)
- CYBB (cytochrome b-245 beta chain)
- MTOR (mechanistic target of rapamycin kinase)
- ALB (albumin)
- LEP (leptin)
- PLA2G2A (phospholipase A2 group IIA)
- CYP4F3 (cytochrome P450 family 4 subfamily F member 3)
- SNCA (synuclein alpha)
- CFTR (CF transmembrane conductance regulator)
- LTC4S (leukotriene C4 synthase)
- NOX1 (NADPH oxidase 1)
- FEN1 (flap structure-specific endonuclease 1)
- LOC729978
- CYP4F2 (cytochrome P450 family 4 subfamily F member 2)
- S100A9 (S100 calcium binding protein A9)
- TP53 (tumor protein p53)
- STAT5B (signal transducer and activator of transcription 5B)
- PLA2G10 (phospholipase A2 group X)
- RAC1 (Rac family small GTPase 1)
- CYP2E1 (cytochrome P450 family 2 subfamily E member 1)
- FABP2 (fatty acid binding protein 2)
- PLA2G6 (phospholipase A2 group VI)
- STAR (steroidogenic acute regulatory protein)
- CERK (ceramide kinase)
- CYP2J2 (cytochrome P450 family 2 subfamily J member 2)
- KDR (kinase insert domain receptor)
- TRPV4 (transient receptor potential cation channel subfamily V member 4)
- ASCL4 (achaete-scute family bHLH transcription factor 4)
- TNF (tumor necrosis factor)
- CDC42 (cell division cycle 42)
- TPSAB1 (tryptase alpha/beta 1)
- AGT (angiotensinogen)
- ALOX12 (arachidonate 12-lipoxygenase, 12S type)
- NUCLEOLIN (nucleolin multifunctional protein)
- FADS1 (fatty acid desaturase 1)
- HCRTR1 (hypocretin receptor 1)
- CYSLTR1 (cysteinyl leukotriene receptor 1)
- LPCAT3 (lysophosphatidylcholine acyltransferase 3)
- NPC2 (NPC intracellular cholesterol transporter 2)
- FYN (FYN proto-oncogene, Src family tyrosine kinase)
- P2RY2 (purinergic receptor P2Y2)
- HTR2C (5-hydroxytryptamine receptor 2C)
- ACACA (acetyl-CoA carboxylase alpha)
- EP300 (EP300 lysine acetyltransferase)
- PRDX6 (peroxiredoxin 6)
- MBOAT7 (membrane bound acylglycerophosphatidylinositol O-acyltransferase MBOAT7)
- CREB1 (cAMP responsive element binding protein 1)
- CLEC7A (C-type lectin domain containing 7A)
- PTGS2 (prostaglandin-endoperoxide synthase 2)
- VIM (vimentin)
- APOA5 (apolipoprotein A5)
- KCND2 (potassium voltage-gated channel subfamily D member 2)
- PTPN11 (protein tyrosine phosphatase non-receptor type 11)
- MAP3K7 (mitogen-activated protein kinase kinase kinase 7)

Gene set: arachidonic
